astroblastoma, MN1-altered
Homo sapiens, Rat Genome Database disease ontology annotations

An astroblastoma that is characterized by astroblastoma-like morphology with MN1 rearrangements involving the meningioma 1 (MN1) gene on chromosome 22q.

Identifier: DOID:0080904
Synonyms: CNS high-grade neuroepithelial tumors with MN1 alteration
Parent terms: is a astroblastoma
Evidence codes: IAGP association of genotype and phenotype

Genes annotated directly (1):
- TSC2 (TSC complex subunit 2): IAGP from ClinVar PMID:25741868
